Organism: Drosophila melanogaster
Source: Alliance of Genome Resources curated wild-type expression

Genes expressed here (1):
- Ten-m (Tenascin major): (wandering third instar larval stage, immunohistochemistry) PMID:9142491

Structure: presumptive 4th axillary sclerite
Region of the wing disc that will develop into the 4th axillary sclerite.
Identifier: FBbt:00084741
Parent terms: is a anlage; is a cuboidal/columnar epithelium; part of wing hinge primordium
